Organism: Homo sapiens
Source: DisGeNET, all sources
Class: Disease or Syndrome

Score 0.3 or more (1):
NKX2-1

Score below 0.1, mostly text-mined (6):
- NFKBIA (NFKB inhibitor alpha)
- PAX9 (paired box 9)
- TTF1 (transcription termination factor 1)
- PAX8 (paired box 8)
- WWTR1 (WW domain containing transcription regulator 1)
- MBIP (MAP3K12 binding inhibitory protein 1)

Disease: Choreoathetosis, Hypothyroidism, And Neonatal Respiratory Distress
UMLS: C1970269
